Compound: phenoxybenzamine
Species: Homo sapiens
Database: DSigDB
Evidence: ChEMBL activity

Targets (4):
- ALDH1A1 (aldehyde dehydrogenase 1 family member A1): Potency 28183.8 nM
- CBX1 (chromobox 1): Potency 9.5 nM
- CYP2D6 (cytochrome P450 family 2 subfamily D member 6 (gene/pseudogene))
- CYP3A4 (cytochrome P450 family 3 subfamily A member 4)
